Organism: Homo sapiens
Source: MSigDB 2026.2.Hs, GO biological process

Members (7):
- AGRP (agouti related neuropeptide)
- BRS3 (bombesin receptor subtype 3)
- CARTPT (CART prepropeptide)
- GHRL (ghrelin and obestatin prepropeptide)
- GHSR (growth hormone secretagogue receptor)
- LEP (leptin)
- NPY (neuropeptide Y)

Gene set: GOBP_ADULT_FEEDING_BEHAVIOR
adult feeding behavior
Exact source: GO:0008343
